Organism: Homo sapiens
Source: Enrichr library Virus-Host PPI P-HIPSTer 2020
Set type: human proteins that interact, or are predicted to interact, with a virus or viral protein
Resource: http://phipster.org/

Genes (47):
- RAD23B (RAD23 nucleotide excision repair protein B)
- ARHGEF11 (Rho guanine nucleotide exchange factor 11)
- FBXO11 (F-box protein 11)
- CD8A (CD8 subunit alpha)
- PFAS (phosphoribosylformylglycinamidine synthase)
- VCP (valosin containing protein)
- SIRT1 (sirtuin 1)
- RBL2 (RB transcriptional corepressor like 2)
- VCAM1 (vascular cell adhesion molecule 1)
- MSN (moesin)
- DAAM1 (dishevelled associated activator of morphogenesis 1)
- SRC (SRC proto-oncogene, non-receptor tyrosine kinase)
- YWHAZ (tyrosine 3-monooxygenase/tryptophan 5-monooxygenase activation protein zeta)
- STAT3 (signal transducer and activator of transcription 3)
- GSK3B (glycogen synthase kinase 3 beta)
- RBL1 (RB transcriptional corepressor like 1)
- ELAVL1 (ELAV like RNA binding protein 1)
- ENAH (ENAH actin regulator)
- RB1 (RB transcriptional corepressor 1)
- LILRB1 (leukocyte immunoglobulin like receptor B1)
- YWHAH (tyrosine 3-monooxygenase/tryptophan 5-monooxygenase activation protein eta)
- SFN (stratifin)
- YWHAQ (tyrosine 3-monooxygenase/tryptophan 5-monooxygenase activation protein theta)
- YLPM1 (YLP motif containing 1)
- EZR (ezrin)
- SRPK2 (SRSF protein kinase 2)
- ESR1 (estrogen receptor 1)
- UBC (ubiquitin C)
- BAG3 (BAG cochaperone 3)
- EGFR (epidermal growth factor receptor)
- FASLG (Fas ligand)
- ARHGEF4 (Rho guanine nucleotide exchange factor 4)
- VARS1 (valyl-tRNA synthetase 1)
- YWHAG (tyrosine 3-monooxygenase/tryptophan 5-monooxygenase activation protein gamma)
- CSNK2A1 (casein kinase 2 alpha 1)
- YWHAE (tyrosine 3-monooxygenase/tryptophan 5-monooxygenase activation protein epsilon)
- EVL (Enah/Vasp-like)
- YWHAB (tyrosine 3-monooxygenase/tryptophan 5-monooxygenase activation protein beta)
- FMNL1 (formin like 1)
- STAT1 (signal transducer and activator of transcription 1)
- GRB2 (growth factor receptor bound protein 2)
- HSPA5 (heat shock protein family A (Hsp70) member 5)
- ATM (ATM serine/threonine kinase)
- FN1 (fibronectin 1)
- TRIM28 (tripartite motif containing 28)
- SQSTM1 (sequestosome 1)
- RAPH1 (Ras association (RalGDS/AF-6) and pleckstrin homology domains 1)

Gene list: Norovirus Hu/GII.6/CHDC4073/1984/USA protein p48 (gene: POL)
